Phenotype: meiotic recombination: decreased (1-NA-PP1)
Species: Saccharomyces cerevisiae S288C
Database: Saccharomyces Genome Database phenotype annotations
Parent terms: is a meiotic recombination: decreased

Genes whose perturbation gives this phenotype (1):
- MEK1 (serine/threonine protein kinase MEK1): conditional, homozygous diploid, meiotic prophase, double-strand break formation reduced from ~6.5% in wt to 1.41% in the analog sensitive mutant which PMID:35102525
